papillary hidradenoma
Homo sapiens, Harmonizome dataset DISEASES Text-mining Gene-Disease Association Evidence Scores

Set type: disease
Association: gene-disease associations from automated text-mining of biomedical literature
Measurement: association by text-mining

Genes (9):
PIP, ANXA11, ANXA6, S100A6, WDFY2, ANXA2, AR, PGR, GAPDH
